Chromosome 14
Mus musculus, miEAA, miRBase Chromosomes precursor

microRNAs (43):
mmu-mir-19a, mmu-mir-3076, mmu-mir-598, mmu-mir-15a, mmu-mir-6946, mmu-mir-6390, mmu-mir-1971, mmu-mir-6950, mmu-mir-208a, mmu-mir-6541, mmu-mir-19b-1, mmu-mir-759, mmu-mir-5131, mmu-mir-8098, mmu-mir-16-1, mmu-mir-346, mmu-mir-378c, mmu-mir-327, mmu-mir-719, mmu-mir-687, mmu-mir-18a, mmu-mir-208b, mmu-mir-20a, mmu-mir-3078, mmu-mir-6239,
mmu-mir-320, mmu-mir-3077, mmu-mir-92a-1, mmu-mir-3075, mmu-mir-124-1, mmu-mir-7210, mmu-mir-7672, mmu-mir-6539, mmu-mir-6949, mmu-mir-6948, mmu-mir-12185, mmu-mir-17, mmu-mir-5130, mmu-mir-6241, mmu-mir-5124b, mmu-mir-686, mmu-mir-6391, mmu-mir-6947
